Gene set: MP_ABNORMAL_CIRCULATING_ALANINE_TRANSAMINASE_LEVEL
Species: Mus musculus
Database: MSigDB 2026.2.Mm, Mammalian Phenotype Ontology
Description: aberrant concentration in the blood of the enzyme which transfers amino groups from l-alanine to 2-ketoglutarate, or the reverse (from l-glutamate to pyruvate); serum concentration is increased in viral hepatitis and myocardial infarction
Exact source: MP:0001573

Members (489):
2010003K11Rik 4933428G20Rik 4933430I17Rik Aak1 Aasdh Aass Abcb11 Abcb4 Abcc12 Abcc2 Abcg5 Abcg8 Abhd17c Abi2 Acox1 Acsm3 Adipor1 Adora2a Agl Agpat1 Agpat3 Agtr2 Ajap1 Akap8l Alkbh6
Als2cl Amfr Ank1 Ano3 Antkmt Anxa1 Aoc1 Ap4m1 Apbb2 Apmap Apoc4 Apom Aptx Arhgap29 Arhgef10 Armc2 Arpc5l Arrdc1 Art1 Asah1 Asl Asnsd1 Atf4 Atg4b Atg9b
Atp13a3 Atp5if1 Atp5mk Atp6v1b1 Atp7b Atp8b1 Auh Awat2 B4galt5 Babam1 Barx1 Baz2b Bbs2 Bbs4 Bbs5 Bbs7 Bco1 Bcr Bcs1l Bhmt Bloc1s2 Bmal1 Bmp6 Bnc1 Bnip5
Bpnt1 Bscl2 Btrc Bysl C1qc C1qtnf3 C3 C5ar2 Cabcoco1 Cacybp Camk1 Casp8 Cast Ccdc40 Ccl25 Ccl28 Ccr2 Cd300ld2 Cd38 Cdan1 Cdca5 Cdin1 Cebpa Ces1d Ces2a
Cfi Chd7 Chdh Chfr Chic2 Chmp4c Chst8 Clca2 Cldn13 Clec4g Cnga3 Cnpy2 Cntn5 Cog2 Col10a1 Colgalt2 Comt Cox14 Cox15 Cpe Cplx4 Cpsf4l Crp Csf3 Cth
Ctr9 Ctsa Cxcl17 Cxcl5 Cyp1a1 Cyp2b10 Cyp2c70 D7Ertd443e Daam2 Dach1 Dbn1 Degs1 Dgat2l6 Dguok Dhrs2 Dhrs7b Dlec1 Dmd Dnm1l Dusp1 Dym Eci3 Eea1 Egr1 Eif4e3
Eif4g1 Elavl1 Elp6 Entpd5 Entpd6 Epg5 Erlin1 Esco1 Esrra Esyt3 Faf1 Faim Fam199x Fam3a Fasl Fbrs Fbxo33 Fbxo42 Fcmr Ffar2 Ffar4 Fhip2b Fkbp9 Fkrp Folr1
Foxd2 Foxn1 Fto Ftsj1 G0s2 Gba1 Gc Gclm Gfm1 Ghrhr Glmp Glrb Gm26330 Gnmt Golga3 Gpat3 Gpbar1 Gpr146 Gpr22 Gpr63 Gpr84 Gria2 Grtp1 Gsta4 H1f8
Hadha Hcfc2 Hdac11 Hddc3 Hgsnat Hikeshi Hint2 Hipk3 Hivep1 Hmgcs1 Hmox1 Hnf1a Hs3st3a1 Hsf4 Ide Ier3ip1 Ifnar1 Ifng Iigp1c Il18bp Il20ra Il20rb Il22 Il23r Il27ra
Il9 Impg2 Ing2 Insyn2b Irf1 Itgal Itgb6 Kazn Kbtbd2 Kbtbd8 Kcnab3 Kcnb2 Kcne1 Kctd9 Kif12 Kif21b Klf14 Klk13 Klrc1 Kmt5b Kpna1 Krit1 Krt17 Lama1 Lats1
Lclat1 Ldha Ldlr Ldlrad4 Lepr Leprotl1 Lgals3 Lhfpl4 Liat1 Lif Lmna Lpar6 Lrig1 Lrig3 Lrrc56 Lsm8 Ltbp1 Luc7l3 Lum Lyplal1 Lyz3 Macir Macroh2a1 Mc4r Mcidas
Mcm10 Med12l Mei4 Mfsd1 Mir122 Mlh1 Mmaa Mocos Morc3 Mpv17 Mrps34 Ms4a12 Ms4a7 Msmp Mst1r Mstn mt-Tl1 Mta2 Mtarc1 Mtfmt Mthfd2 Myd88 Nck1 Ncoa5 Nefh
Nf1 Nfe2l2 Nhlh2 Nkx2-6 Nmi Noc4l Nos1ap Nos2 Nr0b2 Nr1h3 Nr1h4 Nr2c2 Nsun5 Ntaq1 Nudt16l1 Ociad2 Oma1 Orm2 Otc P2ry14 Pacsin1 Padi2 Pafah2 Pcsk2 Pde10a
Pex3 Pgbd5 Pgrmc1 Phactr1 Phf8 Phkb Phyh Piezo1 Pik3cg Pilra Pip Plaat1 Plaat3 Plekhm1 Pon3 Pparg Ppox Ppp1r15a Ppp1r9b Pramel1 Prf1 Prkaa2 Prkab1 Prkacb Prkcz
Prkd2 Prl7b1 Prom2 Prox1 Prss3b Ptpn11 Pygl Rab23 Rasal3 Retnlg Rhbdd3 Rhbdl1 Rhbg Riok2 Rnasek Rnf10 Rnf168 Rnf208 Rp9 Rrp8 S100a16 Saa3 Sar1b Sart1 Sbspon
Scamp5 Sdsl Sec31a Sec63 Sel1l3 Selenov Septin14 Setd1a Setd6 Sfswap Sh3bp2 Sh3gl2 Sidt2 Sik3 Sirpb1a Sirt3 Ska2 Slc25a18 Slc25a21 Slc26a1 Slc29a3 Slc39a14 Slc47a2 Slc50a1 Slc5a10
Slc9a9 Slco1b2 Slco3a1 Slitrk1 Snapin Snd1 Snx5 Sox17 Sp5 Spink12 Sptbn1 Srxn1 St18 St6galnac2 Stat6 Stim1 Stk3 Stk35 Stoml2 Stt3b Stx16 Susd6 Syn3 Syngr2 Taf9b
Tanc1 Tbc1d10a Tbc1d22a Tenm1 Terb1 Tesk1 Tex2 Tex261 Tgfb1 Thbs1 Tigd3 Timm50 Timmdc1 Tiparp Tlr2 Tlr4 Tm6sf2 Tmem121b Tmem163 Tmem176a Tmprss15 Tmprss2 Tnfrsf1a Tnfsf10 Tnip1
Trafd1 Trappc8 Trex1 Trim16 Trim24 Trim27 Trmt10a Trmt2a Trpm2 Tslp Tspan18 Tulp3 Tysnd1 Uaca Ube2o Ubn1 Ubxn10 Ufl1 Ugcg Unc93b1 Usp12 Usp54 Vgf Vps13c Vrk1
Vsig4 Wars1 Wee1 Xk Yod1 Ythdf3 Zbtb43 Zc3h11a Zc3h12d Zdhhc13 Zfp383 Zfp532 Zkscan14 Zmynd12
